Organism: Homo sapiens
Source: Harmonizome dataset GO Biological Process Annotations 2023
Set type: biological process
Association: gene-biological process associations from curated gene annotations
Measurement: association by literature curation

Genes (51):
TRAF7, PPAN, RPS27L, RPLP0P6, MRPL20, NOP53, RPS14, MRPS2, MDN1, RRP7A, RPS28, EIF6, ERAL1, RRP7BP, RPL10, RPSA, RPL6, DHX37, NLE1, DDX3X, MRPL22, RPL23A, PWP2, RPF2, MPV17L2,
RPLP0, RRS1, NOP2, VCX, MTERF3, NGRN, MRPS11, EFNA1, RPS5, NPM1, RPS15, LOC102724159, DHX29, MTERF4, RPL10L, NOA1, RPL11, BRIX1, C1QBP, MRPS7, BOP1, RPS19, RPL5, SBDS, RPS27,
EIF2S1

Set: ribosome assembly
The aggregation, arrangement and bonding together of the mature ribosome and of its subunits. (Gene Ontology, GO_0042255)
Link: http://amigo.geneontology.org/amigo/term/GO_0042255
